Organism: Xenopus laevis
Source: Gene Ontology annotations
Aspect: cellular component
Evidence codes: ISS sequence or structural similarity

Genes annotated directly (1):
- ccna2.S (cyclin A2 S homeolog): part of, ISS

Further genes annotated to more specific terms (8):
- ccnh.L (cyclin H L homeolog)
- cdk14.L
- cdk7.L
- cdk9.L
- cdk9.S
- gtf2h2.S (general transcription factor IIH subunit 2 S homeolog)
- gtf2h3.L (general transcription factor IIH subunit 3 L homeolog)
- mnat1.L (MNAT1, CDK activating kinase assembly factor L homeolog)

GO term: cyclin-dependent protein kinase holoenzyme complex
Cyclin-dependent protein kinases (CDKs) are enzyme complexes that contain a kinase catalytic subunit associated with a regulatory cyclin partner.
Identifier: GO:0000307
Synonyms: CDK holoenzyme
Parent terms: is a serine/threonine protein kinase complex
Child terms with annotated genes: cytoplasmic cyclin-dependent protein kinase holoenzyme complex (1); nuclear cyclin-dependent protein kinase holoenzyme complex (7)
